Organism: Rattus norvegicus
Source: miEAA, GO Annotations indirect mature

microRNAs (2):
rno-miR-195-5p, rno-miR-30a-5p

microRNA set: high-density lipoprotein particle (GO:0034364)
